Gene set: afadin
Organism: Homo sapiens
Source: Harmonizome dataset GeneRIF Biological Term Annotations
Set type: biological term
Association: gene-biological term associations from literature-supported statements describing functions of genes
Measurement: association by literature curation

Genes (13):
- NECTIN1 (nectin cell adhesion molecule 1)
- JAG1 (jagged canonical Notch ligand 1)
- VEGFA (vascular endothelial growth factor A)
- RAPGEF6 (Rap guanine nucleotide exchange factor 6)
- RAP2C (RAP2C, member of RAS oncogene family)
- TJP2 (tight junction protein 2)
- RAPGEF2 (Rap guanine nucleotide exchange factor 2)
- F11R (F11 receptor)
- ITGB1 (integrin subunit beta 1)
- RAP1A (RAP1A, member of RAS oncogene family)
- CTNND1 (catenin delta 1)
- AFDN (afadin, adherens junction formation factor)
- TJP1 (tight junction protein 1)
